skeletal muscle satellite cell activation
Rattus norvegicus, Gene Ontology annotations

The change of a skeletal muscle satellite cell from a mitotically quiescent to a mitotically active state following exposure to some activating factor such as a cellular or soluble ligand. In adult muscle, satellite cells become activated to divide and differentiate in response to muscle damage.

Identifier: GO:0014719
Parent terms: is a cell activation
Child terms with annotated genes: satellite cell activation involved in skeletal muscle regeneration (3)
Aspect: biological process
Evidence codes: IEA electronic annotation; ISO sequence orthology; ISS sequence or structural similarity

Genes annotated directly (3):
- Ephb1 (Eph receptor B1): involved in, ISS; IEA; ISO
- Megf10 (multiple EGF-like domains 10): involved in, IEA; ISO
- Wnt7a (Wnt family member 7A): acts upstream of or within, ISO

Further genes annotated to more specific terms (3):
Klf5, Kpna1, Xirp1
